Organism: Schizosaccharomyces pombe
Source: PomBase single-locus phenotype annotations

Genes whose perturbation gives this phenotype (25):
- ain1 (alpha-actinin): ain1+ (wild_type, Overexpression, microscopy) PMID:11294907; ain1delta (deletion, microscopy) PMID:11294907
- cdc10 (DNA-binding transcription factor, MBF transcription factor complex subunit Cdc10): cdc10-129 (amino_acid_mutation, Not assayed or wild type, microscopy) PMID:10574765
- cdc11 (SIN component scaffold protein cdc11): cdc11-205 (unknown, Not assayed or wild type, microscopy) PMID:9649519
- cdc14 (SIN component Cdc14): cdc14-SA2 (unknown, Not assayed or wild type, microscopy) PMID:9649519
- cdc15 (F-BAR domain protein Cdc15): cdc15-A5 (unknown, Not assayed or wild type, microscopy) PMID:9649519
- cdc7 (serine/threonine protein kinase SIN pathway Cdc7): cdc7-99 (unknown, Not assayed or wild type, microscopy) PMID:9649519
- cdc8 (tropomyosin): cdc8-F41 (amino_acid_mutation, Not assayed or wild type, microscopy) PMID:11952834
- crn1 (coronin Crn1): crn1delta (deletion, microscopy) PMID:11231572
- fim1 (fimbrin): fim1+ (wild_type, Overexpression, microscopy) PMID:11294907
- mob1 (Sid2-Mob1 kinase complex regulatory subunit Mob1): mob1-1 (amino_acid_mutation, Overexpression, microscopy) PMID:10837231
- myo1 (myosin I myo1): myo1-S361A (amino_acid_mutation, Not assayed or wild type, microscopy) PMID:19808887; myo1-S361D (amino_acid_mutation, Not assayed or wild type, microscopy) PMID:19808887
- myo51 (myosin type V): myo51delta (deletion, microscopy) PMID:23051734
- new20 (protein new20): new20delta (deletion, microscopy) PMID:25552606
- pps1 (CDP-diacylglycerol-serine O-phosphatidyltransferase Pps1): pps1delta (deletion, microscopy) PMID:17905925
- rax2 (cell polarity factor Rax2): rax2delta (deletion, microscopy) PMID:17085965
- rga2 (putative Rho-type GTPase-activating protein Rga2): rga2delta (deletion, microscopy) PMID:18793338
- rho1 (Rho family GTPase Rho1): rho1-F40Y (amino_acid_mutation, Overexpression, microscopy) PMID:9372443
- scd1 (RhoGEF Scd1): scd1delta (deletion, microscopy) PMID:21849474
- scd2 (Cdc42 GTPase complex scaffold subunit Scd2): scd2delta (deletion, microscopy) PMID:21849474
- sec8 (exocyst complex subunit Exo4): sec8-1 (partial_amino_acid_deletion, Not assayed or wild type, microscopy) PMID:22891673
- sid1 (PAK-like GC kinase Sid1): sid1-239 (amino_acid_mutation, Not assayed or wild type, microscopy) PMID:9649519
- sid4 (SIN component scaffold protein Sid4): sid4-SA1 (amino_acid_mutation, Not assayed or wild type, microscopy) PMID:9649519
- srk1 (MAPK-activated protein kinase Srk1): srk1delta (deletion, microscopy) PMID:26575035
- ssp1 (calcium/calmodulin-dependent (CaMKK) protein kinase Ssp1): ssp1delta (deletion, microscopy) PMID:10574765
- twf1 (twinfilin): twf1delta (deletion, microscopy) PMID:26575035

Further genes annotated to more specific terms (8):
rga4, spg1, sts5, rho2, end4, cdc12, sep1, sid2

Phenotype: normal actin cortical patch localization
A cellular process phenotype observed in the vegetative growth phase of the life cycle in which actin cortical patch localization is normal (i.e. indistinguishable from wild type).
Identifier: FYPO:0001294
Synonyms: normal actin cortical patch localisation; normal actin cortical patch localization during vegetative growth; normal actin patch localization; normal F-actin patch localization
Parent terms: is a normal cellular process during vegetative growth
Child terms with annotated genes: normal actin cortical patch localization during mitotic interphase (6); normal actin cortical patch localization during mitosis (10)
